cerebroside transfer activity
Bos taurus, Gene Ontology annotations

Directly binding to a cerebroside and delivering it either to an acceptor molecule or to a specific location.

Identifier: GO:0140340
Synonyms: cerebroside carrier activity
Parent terms: is a glycolipid transfer activity; is a ceramide transfer activity
Aspect: molecular function
Evidence codes: IEA electronic annotation

Genes annotated directly (1):
- PLEKHA8 (pleckstrin homology domain containing A8): enables, IEA
